Gene list: PORE COMPLEX
Species: Homo sapiens
Database: Enrichr library COMPARTMENTS Curated 2025
Set type: proteins located in a subcellular compartment
Resource: https://compartments.jensenlab.org/Search

Genes (22):
- CD34 (CD34 molecule)
- AKR1C1 (aldo-keto reductase family 1 member C1)
- C8G (complement C8 gamma chain)
- PSMA7 (proteasome 20S subunit alpha 7)
- PDZD11 (PDZ domain containing 11)
- C8A (complement C8 alpha chain)
- BAK1 (BCL2 antagonist/killer 1)
- PLEKHA7 (pleckstrin homology domain containing A7)
- AFDN (afadin, adherens junction formation factor)
- C5 (complement C5)
- TSPAN33 (tetraspanin 33)
- SLC25A31 (solute carrier family 25 member 31)
- C8B (complement C8 beta chain)
- VDAC1 (voltage dependent anion channel 1)
- SPG7 (SPG7 matrix AAA peptidase subunit, paraplegin)
- ADAM10 (ADAM metallopeptidase domain 10)
- CXCL10 (C-X-C motif chemokine ligand 10)
- BCL2 (BCL2 apoptosis regulator)
- BAX (BCL2 associated X, apoptosis regulator)
- SLC25A4 (solute carrier family 25 member 4)
- PPIF (peptidylprolyl isomerase F)
- SLC25A5 (solute carrier family 25 member 5)
